Organism: Homo sapiens
Source: Enrichr library PFOCR Pathways 2023
Set type: genes read from a pathway figure of a published paper
Resource: https://pfocr.wikipathways.org/

Genes (14):
- IRF5 (interferon regulatory factor 5)
- MMP7 (matrix metallopeptidase 7)
- STAT1 (signal transducer and activator of transcription 1)
- STAT2 (signal transducer and activator of transcription 2)
- IL4 (interleukin 4)
- JAK1 (Janus kinase 1)
- NOS2 (nitric oxide synthase 2)
- TLR4 (toll like receptor 4)
- STAT6 (signal transducer and activator of transcription 6)
- STAT3 (signal transducer and activator of transcription 3)
- JAK2 (Janus kinase 2)
- IRF3 (interferon regulatory factor 3)
- ARG1 (arginase 1)
- MMP12 (matrix metallopeptidase 12)

Gene list: PMC6709804 F2
Study: PMC6709804
